# lamotrigine

Organism: Homo sapiens
Source: DSigDB
Evidence: approved drug, PubChem bioassay activity

Targets (15):
- SCN7A (sodium voltage-gated channel alpha subunit 7)
- CYP1A2 (cytochrome P450 family 1 subfamily A member 2)
- SCN9A (sodium voltage-gated channel alpha subunit 9)
- SCN10A (sodium voltage-gated channel alpha subunit 10)
- SCN1A (sodium voltage-gated channel alpha subunit 1)
- CYP2C9 (cytochrome P450 family 2 subfamily C member 9)
- SCN2A (sodium voltage-gated channel alpha subunit 2): IC50 10.0 uM
- CYP2D6 (cytochrome P450 family 2 subfamily D member 6 (gene/pseudogene)): Potency 6.3096 uM
- CYP2C19 (cytochrome P450 family 2 subfamily C member 19)
- SCN4A (sodium voltage-gated channel alpha subunit 4): Ki 17.0 uM
- SCN11A (sodium voltage-gated channel alpha subunit 11)
- SCN3A (sodium voltage-gated channel alpha subunit 3)
- CYP3A4 (cytochrome P450 family 3 subfamily A member 4)
- SCN5A (sodium voltage-gated channel alpha subunit 5)
- SCN8A (sodium voltage-gated channel alpha subunit 8)
